Vesicle lumen
Homo sapiens, Enrichr library Jensen COMPARTMENTS

Set type: proteins located in a subcellular compartment
Resource: http://compartments.jensenlab.org/

Genes (105):
- DBH (dopamine beta-hydroxylase)
- KNG1 (kininogen 1)
- F13A1 (coagulation factor XIII A chain)
- GHRL (ghrelin and obestatin prepropeptide)
- VEGFC (vascular endothelial growth factor C)
- SERPINE1 (serpin family E member 1)
- VEGFB (vascular endothelial growth factor B)
- GAS6 (growth arrest specific 6)
- APOH (apolipoprotein H)
- HP (haptoglobin)
- EGF (epidermal growth factor)
- F5 (coagulation factor V)
- HBB (hemoglobin subunit beta)
- BACE1 (beta-secretase 1)
- FAM3C (FAM3 metabolism regulating signaling molecule C)
- A1BG (alpha-1-B glycoprotein)
- SCG3 (secretogranin III)
- ALDOA (aldolase, fructose-bisphosphate A)
- TMSB4X (thymosin beta 4 X-linked)
- SPACA7 (sperm acrosome associated 7)
- IGF1 (insulin like growth factor 1)
- TF (transferrin)
- CFD (complement factor D)
- HBA2 (hemoglobin subunit alpha 2)
- PDGFA (platelet derived growth factor subunit A)
- A2M (alpha-2-macroglobulin)
- MMRN1 (multimerin 1)
- HSP90AA1 (heat shock protein 90 alpha family class A member 1)
- TIMP1 (TIMP metallopeptidase inhibitor 1)
- SERPINA3 (serpin family A member 3)
- VEGFD (vascular endothelial growth factor D)
- HYOU1 (hypoxia up-regulated 1)
- VEGFA (vascular endothelial growth factor A)
- GCG (glucagon)
- HPX (hemopexin)
- HGF (hepatocyte growth factor)
- POMC (proopiomelanocortin)
- SELENOP (selenoprotein P)
- HRG (histidine rich glycoprotein)
- PPBP (pro-platelet basic protein)
- APOE (apolipoprotein E)
- PRSS57 (serine protease 57)
- CDC37L1 (cell division cycle 37 like 1, HSP90 cochaperone)
- ISLR (immunoglobulin superfamily containing leucine rich repeat)
- SPP2 (secreted phosphoprotein 2)
- FGB (fibrinogen beta chain)
- EGFR (epidermal growth factor receptor)
- FN1 (fibronectin 1)
- THBS1 (thrombospondin 1)
- CTSW (cathepsin W)
- ZG16 (zymogen granule protein 16)
- AHSG (alpha 2-HS glycoprotein)
- ACTN1 (actinin alpha 1)
- SERPINF2 (serpin family F member 2)
- VWF (von Willebrand factor)
- FASLG (Fas ligand)
- FGA (fibrinogen alpha chain)
- ALB (albumin)
- IGF2 (insulin like growth factor 2)
- ORM1 (orosomucoid 1)
- DEFA1B (defensin alpha 1B)
- FGG (fibrinogen gamma chain)
- LTF (lactotransferrin)
- ACTN4 (actinin alpha 4)
- PDGFB (platelet derived growth factor subunit B)
- INS (insulin)
- DEFA1 (defensin alpha 1)
- APOA1 (apolipoprotein A1)
- PCSK1 (proprotein convertase subtilisin/kexin type 1)
- CALR (calreticulin)
- HSPH1 (heat shock protein family H (Hsp110) member 1)
- PCSK2 (proprotein convertase subtilisin/kexin type 2)
- GIP (gastric inhibitory polypeptide)
- DEFA5 (defensin alpha 5)
- F8 (coagulation factor VIII)
- ITIH4 (inter-alpha-trypsin inhibitor heavy chain 4)
- RARRES2 (retinoic acid receptor responder 2)
- SAA1 (serum amyloid A1)
- HBA1 (hemoglobin subunit alpha 1)
- LGALS3BP (galectin 3 binding protein)
- ACTN2 (actinin alpha 2)
- ECM1 (extracellular matrix protein 1)
- QSOX1 (quiescin sulfhydryl oxidase 1)
- ADA (adenosine deaminase)
- PROS1 (protein S)
- TIMP3 (TIMP metallopeptidase inhibitor 3)
- DEFA3 (defensin alpha 3)
- APOB (apolipoprotein B)
- CLU (clusterin)
- SERPING1 (serpin family G member 1)
- TGFB3 (transforming growth factor beta 3)
- PLG (plasminogen)
- TGFB2 (transforming growth factor beta 2)
- PF4 (platelet factor 4)
- SPARC (secreted protein acidic and cysteine rich)
- ORM2 (orosomucoid 2)
- SERPINA4 (serpin family A member 4)
- ITIH3 (inter-alpha-trypsin inhibitor heavy chain 3)
- APP (amyloid beta precursor protein)
- SRGN (serglycin)
- LEFTY2 (left-right determination factor 2)
- CLEC3B (C-type lectin domain family 3 member B)
- HSP90B1 (heat shock protein 90 beta family member 1)
- SCGB3A2 (secretoglobin family 3A member 2)
- SERPINA1 (serpin family A member 1)
